# Tibial metaphyseal irregularity

Organism: Homo sapiens
Source: Human Phenotype Ontology gene annotations

Irregularity of the normally smooth surface of a metaphysis of a tibia.

Genes with this phenotype in their diseases (2):
- COL2A1 (collagen type II alpha 1 chain): spondylometaphyseal dysplasia Algerian type (OMIM:184253)
- RSPRY1 (ring finger and SPRY domain containing 1): Progressive spondyloepimetaphyseal dysplasia-short stature-short fourth metatarsals-intellectual disability syndrome (ORPHA:457395, frequent)

Identifier: HP:0030292
Parent terms: is a Lower-limb metaphyseal irregularity
